Organism: Mus musculus
Source: Gene Ontology annotations
Aspect: biological process
Evidence codes: IEA electronic annotation

Genes annotated directly: involved in, IEA (10):
Aldoa, Aldoart2, Aldob, Aldoc, Galm, Gck, Hk1, Hk2, Hk3, Hkdc1

Further genes annotated to more specific terms (161):
Adcy10, Adipoq, Adpgk, Akr1b1, Akt1, Akt2, Aldh1a1, Aldh1a7, Apod, Atf3, Atf4, B4galt1, Bad, Bcl2l13, Bola3, Brat1, Ca5a, Cartpt, Cbr2, Cd101, Chst1, Chst15, Cpt1a, Crtc2, Cry1,
Dcxr, Eno1, Eno2, Eno3, Ep300, Errfi1, Fabp1, Fabp5, Fam3a, Fbn1, Fbn2, Fbp1, Fbp2, Foxk1, Foxk2, Foxo1, Fpgt, Fuca1, Fuca2, Fuom, G6pc1, G6pc2, G6pc3, G6pd2, G6pdx,
Gale, Galk1, Galk2, Galt, Ganc, Gapdh, Gapdhrt, Gapdhrt2, Gapdhs, Gdf2, Gdpgp1, Glb1, Glb1l, Glb1l2, Glb1l3, Glyctk, Gm10768, Gm1110, Gnpda1, Got1, Gpd1, Gpd2, Gpi1, Gpr87, Gpt2,
H6pd, Hectd4, Hsd17b14, Inppl1, Ins2, Kat2a, Kbtbd2, Kcnj11, Kcnq1, Khk, Lep, Lipa, Lrp5, Man1c1, Man2a1, Man2a2, Man2b1, Man2b2, Man2c1, Mapk14, Mdh1, Mdh2, Mgat1, Mir423, Mpi,
Myc, Nisch, Npy1r, Oas1a, Oas1c, Oas1d, Oas1e, Oas1f, Oas1h, Oma1, Onecut1, Pck1, Pck2, Pcx, Pdx1, Per2, Pfkfb1, Pfkfb2, Pfkfb4, Pfkl, Pfkm, Pfkp, Pgam1, Pgam2, Pgk1,
Pgk2, Pgm1, Pgm2, Pik3ca, Pik3r1, Pkm, Pmm1, Pmm2, Pofut1, Ppara, Ppargc1a, Prkaa1, Rbp4, Sds, Serp1, Sirt1, Sirt6, Slc25a10, Slc25a11, Slc25a13, Slc2a8, Slc37a4, Slc39a14, Snord32a, Snord33,
Snord34, Snord35a, Sord, Tcf7l2, Tfap2b, Tkfc, Tnf, Tpi1, Usf1, Wdtc1, Yap1

GO term: hexose metabolic process
The chemical reactions and pathways involving a hexose, any monosaccharide with a chain of six carbon atoms in the molecule.
Identifier: GO:0019318
Synonyms: hexose metabolism
Parent terms: is a monosaccharide metabolic process
Child terms with annotated genes: fructose metabolic process (10); fucose metabolic process (6); glucose metabolic process (134); galactose metabolic process (14); mannose metabolic process (11); hexose biosynthetic process (55); hexose catabolic process (48)
